Organism: Drosophila melanogaster
Source: FlyEnrichr library GO Biological Process 2018
Set type: genes annotated to a Gene Ontology biological process

Genes (15):
- RtGEF (Rho-type guanine nucleotide exchange factor)
- ft (fat)
- kibra (kibra)
- Git (G protein-coupled receptor kinase interacting ArfGAP)
- ex (expanded)
- Csk (C-terminal Src kinase)
- ds (dachsous)
- Fbxl7 (F-box and leucine-rich repeat protein 7)
- Mer (Merlin)
- crb (crumbs)
- ed (echinoid)
- Schip1 (Schwannomin interacting protein 1)
- Tao (Tao)
- hppy (happyhour)
- Pez (Pez)

Gene list: positive regulation of hippo signaling (GO:0035332)
